TBX21 (T-box transcription factor 21) (part 2 of 6)
Homo sapiens, GTRD 20.06

Method: at least one ChIP-seq meta-cluster of the factor in the promoter, -1000 to +100 bp from the transcription start site

Bound genes, continued:
LINC01278, ZNF12, ZCCHC7, LOC392787, ZDHHC20P1, ENSG00000170919, ENSG00000258256, LRP5L, ACTN1, ASB2, CUTALP, LBR, NUP88, ENSG00000259788, PCBP3, AL158211.3, OSBPL5, ENSG00000162840, TMA16, IKBKB-DT, FECH, PNPO, VGLL4, CSTF1, EME1,
UBE2G1, RPL36AL, ENSG00000228288, SNORD70B, ZNF761, GCSAM, USP10, LOC124904535, AC093249.2, HACD2, AC078846.1, SNORD48, AC008507.2, AC017076.1, RASA3, NCK1-DT, PASK, PLLP, ENSG00000232412, UBB, ABCC1, TSPYL2, SCARNA17, ENSG00000259513, ZFP1,
ABHD4, ENSG00000279114, MMS22L, PSMG3, SEC14L1, RPS15AP1, CEP350, RPS29, ENSG00000233684, MRPL50, NEURL3, ANAPC11, CCL15, AF213884.3, SPRED2, MAST2, ICAM4-AS1, MICU1, AD000671.3, SLC25A1, MPHOSPH9, NAB2, SMPD4, ATG2A, TBC1D13,
AC127024.2, ANKRD16, CXCL11, GPR65, NCAPD3, ATAD3A, CYB561, HEXD, RNA5SP323, SND1, AC091062.1, LOC124903031, RPL13, LTAP1, IGFBP3, RPL23AP6, LOC124904522, ENSG00000257878, TRAV8-4, LPGAT1-AS1, CCDC169, GTF2H4, AC016773.1, AAMP, MAEA,
HEBP2, ENSG00000176124, FUS, PRR11, ENSG00000258989, TMEM167A, RNF32-DT, LINC01585, H2AC8, AC092431.1, KTI12, PRDX5, ENSG00000271119, ASTL, ENSG00000248092, EBF2, PRCC, TLE5, MIR1915, PCBD1, INSR, KIAA1217, MPHOSPH8, DUSP2, MMP24OS,
DENND4C, PSMB7, FXN, LINC01132, GPATCH2L, ENSG00000266865, DNAJC25-GNG10, CST7, PPIL3, EPOR, GRIN3B, DYNC2I1, ENSG00000111850, NDUFV1-DT, ENSG00000275674, TRIM5, ENSG00000259316, ZNF302, LINC02615, TOX4, TPP1, ZNF567, AC016257.1, TRAV36DV7, MEAF6,
ENSG00000230438, GFOD2, XNDC1N, OPLAH, MYO1B, ZNF816-ZNF321P, HYLS1, ZNF37A, SNHG31, ENSG00000225632, ENSG00000255790, IKZF2, MRPS33, ENSG00000268465, ATG16L2, RPL36, CPSF6, LOC105373888, CYP4F36P, COX5B, CENPF, NOP2, SEPTIN6, TNRC6C, TARS2,
SPPL2A, MTFR1, MIIP, FAM193A, ESAM-AS1, ENSG00000176912, KCNN1, VPS45, XBP1, GNAT1, FIBP, KIAA2013, ATP6V1G1, CEND1, PTGER2, AC022916.1, CCDC174, CCDC191, ADAP2, TTYH3, TMED7-TICAM2, MTIF2, FRS2, NMNAT3, ENSG00000279155,
ZSCAN32, RN7SKP11, CARD8, FASLG, RHEBL1, MIR6083, KIF1C, KCTD12, ECHDC2, LARP7, FOXP1, ENSG00000234816, RBM14-RBM4, ZNF100, SLC60A1, GPC5, ENSG00000236869, GTF2IP12, OTUD7A, MIR223HG, HSD11B1, FITM2, ANXA13, SLC67A1, FGFR1OP2,
COX6C, ENSG00000258130, ENSG00000261439, G6PD, GEMIN5, LINC01844, MLLT11, HLA-DMA, FAHD1, LOC105375924, ENOPH1, MYO7A, ENSG00000235214, SYBU, TECPR2, SP140, CTC1, TTC12, CSTF3-DT, CREBRF, CEP85, ACTR5, SH3RF2, LENG8, PPP1R21,
SAC3D1, DNAJB14, SLC48A1, MAP3K11, BTBD3, ENSG00000261553, RIOX2, CS, SCGN, NAA50, ISM1, DIXDC1, ENSG00000260352, JCAD, SMCR8, PLSCR2, SEC23A, FAM43A, TRIM33, TAF5L, RAB37, CHRM3-AS2, XTBD1, AC084036.1, DLL1,
ARHGEF2-AS2, NUCB2, NAA10, ENSG00000173366, GEMIN8, ENSG00000254536, PEX26, GLOD4, MIR30E, NIPSNAP3A, OGT, SLMAP, ENSG00000223768, JARID2, CFAP58, ATP8B4, GPAM, TIRAP, PRDM1, UCK1, TBP, POP7, PLD3, AP1S1, TMEM38B,
OLFML3, MB21D2, RNASEH1, SNORA57, SEC22A, TRMT44, ENSG00000243024, R3HDM1, RNF19A, ENSG00000258674, CCDC184, HMGN5, RBM39, SRD5A3, ENSG00000224776, HDAC11, ENSG00000280440, NUP107, TMEM9, ATP8B4-AS1, PGAM2, PLP2, C5orf15, EAF1, CETN3-AS1,
HMGXB3, LRP8, PSMG1, AC011491.3, PCID2, NUB1, KAT6B, RPL32, DUSP28, CELSR3, SLAMF7, YEATS2, BMP4, KATNBL1, NDUFA11, TOP3A, AC005920.4, SFXN5, SLC17A5, GPC2, HMGN1, PRIM2, RFNG, ZNF346, SLC30A6,
COPS5, PTPRF, GNPTG, TTC9, ST6GAL1, ZNF593, PRNP, WDR73, S100A9, CRLF1, FGF7, ENSG00000278041, CFAP36, SEMA4B, ZFAND3, MYLK3, TCP1, ENSG00000258591, AP001496.1, RNF216, ARPC5L, SLC25A30, MICAL1, C19orf53, RRN3P1,
RALB, SUPT20H, APP-DT, SNX5, NR4A1, TMEM198, SAMD4A, ERICH6-AS1, CCDC28B, PCNX1, ENSG00000277511, ENSG00000226954, AC004053.1, MIPEP, UMAD1, TMEM222, TPCN1, TTC22, ENSG00000271536, HIC1, R3HDM4, HNRNPAB, BAG4, PPIB, LOC124900175,
TRAC, RAB40B, ENSG00000272273, ENSG00000163156, SLC9A1, MIR3663, LINC00415, ULK2, MIR4734, CIMAP1C, ATG3, DHX36, TRMU, GRPEL2, DOK1, AIDA, ENSG00000283147, OGDHL, GET4, IGF1R, VPS37C, MEN1, HK2-DT, NEK5, DBT,
RPRD1A, MSANTD4, TNFRSF21, ENSG00000234142, AC005696.1, IRF3, VWA8, AC245052.1, FAM193B, RN7SK, FAM216A, LOC124900193, SLC25A4, PLPBP, SPINK2, ZC3H12A, HSPA6, YRDC, ENSG00000225760, ENSG00000229947, SLC5A3, ENSG00000253269, HPX, MAP2K5-DT, APOBEC3B,
TMEM138, KRT28, PLA2G12A, RABGAP1L-DT, CYP2E1, CNOT3, ENSG00000231566, EIF3J-DT, SLC16A13, LINC02643, ABL1, LDAH, CRYBG1, ULK3, LOC100652758, PEX11G, PIP4K2C, C2orf92, CIB1, RAB39B, CBFA2T3, ALMS1, CEP128, ANKRD46, GNG10,
KIF23, ZNF326, ZBTB40, MIR5787, DNM2, MIR4470, SNHG10, LMTK3, PIK3C2A, NKRF, WWP1, AC025287.2, RHOA, CENPE, DGKA, RPGRIP1L, CREB5, PLEKHA2, GMEB2, ENSG00000242242, APOL6, ENSG00000274212, HADHA, ITGA3, ELOVL3,
CTNND1, VMA22, AC068473.5, ZSWIM3, RMND5B, ENSG00000215838, UPK3B, RNF144A, USF2, RNF157-AS1, RPLP1, CLEC16A, PITPNM3, BHLHE41, AJUBA, C2CD3, PHYH, RTCA, CD244, PSMA7, ARSG, POGLUT3, ZFP82, PAXBP1-AS1, PRPF31,
CDON, ATOH8, WDR36, FXYD7, ENSG00000277752, WASH3P, KIAA1143, LIX1L-AS1, RGL4, ARID5B, RAVER1, ENSG00000232065, GTF2IRD1P1, PLEKHB2, POLR3GL, NCBP1, RUFY1, CDR2-DT, COA8, MIR449C, ZEB2-AS1, ZNF746, ENSG00000271918, LNCATV, ENSG00000237797,
BNIP3P23, ZBTB20-AS4, SNHG12, AMPD2, MRPS18A, LOC124904695, SLC25A3, SOCS3, ZNF527, ADGRL1, MITD1, TEP1, ENSG00000228816, GJC3, THAP9, NEK11, FLNC-AS1, TVP23C-CDRT4, AC246785.3, FMN2, SMIM10L1, ECHDC1, ACO1, CALM2, ZNF321P,
SLC35G1, MMP7, ENSG00000272172, PYCARD, IFT172, MED29, CARF, PET117, MBLAC2, ZFHX4-AS1, RPS6KA1, UBR1, MAPKAP1, SNORD54, QSER1, PUS10, SSH1, ENSG00000261423, AMDHD2, TNFRSF19, IL4I1, TANK, NUDT17, ZNF213-AS1, MC1R,
ENSG00000148362, ORMDL2, SGO1, AL137856.1, MYO15B, SLC25A5-AS1, PDGFA, MED7, ATG4A, POLR2L, PTAR1, WDR55, CCT6P1, XRCC4, UBA2, C3orf86P, SEH1L, TSSC4, ZAP70, MOAP1, CTNNBIP1, PKD2, CCDC150, ENSG00000267059, NDUFA6,
CD2BP2, ARMH3, MTCYBP35, TMEM161B, TMX1, DMTF1-AS1, ENSG00000280211, CHCHD5, TRIR, ATXN7L2, BACH2, ENSG00000205716, AGBL2, NT5C, ENSG00000228639, ABTB2, ENSG00000235042, DCAF5, MEX3C, TSNAX-DISC1, RSRC1, NDUFB7, IRGM, MEX3D, ENSG00000178882,
RPL7L1, KRIT1, HOXA10-HOXA9, PIGX, NMNAT1, PPM1M, SMNP, AL137071.1, ENSG00000255104, USP4, MAP4K1, TRAV8-6, TMEM120A, CLOCK, PILRA, RAD51AP2, Z82214.1, ENSG00000196951, PPP1R12C, ENSG00000270975, GARIN2, GPATCH11, ANKLE2, POGZ, SNX12,
CCDC106, SEMA4C, ADAMTS13, ENSG00000245552, WDR13, DENND6B, RASSF7, RNF114, TMEM37, NDUFA3, ZNF696, KIAA0232, PIGV, CD99, ENSG00000276302, ETAA1, MIR5680, USP3, UBTF, CABP1, GLI4, AC084756.1, CNN2, AC011586.1, IFFO2,
AL157937.1, TMED7, OAZ3, RPL39L, FBXW7, ENSG00000254678, PIP4K2A, ZNF791, ZNF677, ZNF28, GALT, ZC3HAV1, RELB, DAGLB, BICD2, LAPTM4B, ABCB6, ZSCAN9, ZNF557, OGFR, ENSG00000214900, LOC100289230, APBA3, HSPB6, CHD6,
TADA1, NCAM2, GPNMB, ENSG00000228323, ENSG00000234350, RAB4A, PCSK4, ZNF785, NFIB, TOB1, ZNF23, ZNHIT3, UBTD1, SLC27A3, SF3B4, SRGAP3, KLHL32, MIR3190, ARPC2, NDC80, AC006460.1, AC016737.2, ARMC5, ENSG00000251301, CCDC9,
KDM6A, SNORA37, RPPH1, GRHL1, EEF1AKMT2, ENSG00000279329, MARS2, SRP19, SRRD, LSP1, AAR2, KCNH4, CALR3, CHMP5, WFDC12, ENSG00000263884, RGS9, P3H3, B3GNT6, PTPMT1, SCRN2, BCL9L, ZNF250, NUTM2B-AS1, NEDD4L,
WDR75, PTPN2, ANKRD20A3P, SEC11A, CTH, HECTD3, GUCY2D, IRAK1BP1, METTL15, UAP1, NPTN, ACBD4, NCAPD2, AC107074.1, RANBP1, RIOX1, KLKP1, FIG4, H4C12, PGAM5, CTU2, CLNS1A, ATP5MG, FZD1, SLC25A37,
ABCA6, LINC01322, GABARAPL2, NFATC2, ADAM23, TXNDC9, ENSG00000225069, LINC00907, ATP1A1, RIC1, LETM2, SPAG16, RWDD2A, ATP5F1C, AC010271.2, C8orf76, AASDH, LRPPRC, LINC01671, GNAL, BCL6B, NR2C2AP, ENSG00000255663, TLE2, DDX46,
ENSG00000260572, KRAS, ENSG00000259466, LOC124903670, CDCA4, ZNF649, ATP1A4, AC083843.2, CA5BP1, DDX24, IFI27L1, HNRNPR, ZNF823, VTI1B, CORO1C, ZFAT, TRAPPC11, TRAV17, QDPR, GRK3, LOC375196, HAL, RPL23A, RBMS3-AS3, KLHDC1,
ENSG00000230611, KPNA6, PELI3, TECPR1, LINC02210-CRHR1, KCNAB1, ADPRS, SNRNP27, RASAL1, PTBP1, KLHL8, ENSG00000260992, NTRK1, ENSG00000270427, MANEAL, AAK1, TRIM28, CECR3, CDC42EP3, FAM50A, ZDHHC7, NF1, AC009086.2, NQO1, ZSCAN30,
SLC1A5, CAAP1, ACVR1, ENSG00000227398, CEP78, ZMIZ1-AS1, LOC730668, FAM168A, STAU2, GAN, WDR12, SH3BP5L, PIK3R4, KBTBD2, CDK14, SPTAN1, TM9SF3, ENSG00000259763, LINC01979, AC135048.3, TRIB1, FOXM1, LOH12CR2, SNX8, CCDC9B,
CPSF3, SPATA2L, ATP2A2, LINC00229, PBK, POLR2H, AC104695.3, SNX17, MDM2, SIN3A, GCAT, RASSF6, COQ7, LINC01993, UTRN, SLC25A16, DENND4B, GLRX2, PRMT2IP, LINC02579, TSC1, TGFBR3, RNU6-354P, FLOT2, SMIM1,
ENSG00000255518, SRCIN1, MTMR3, ENSG00000259784, ENSG00000232504, ENSG00000279814, ZNF449, SLC39A13, GCNA, HDAC1, TENT2, LINC03002, AC026202.3, ANKRD29, R3HDM2-DT, LY86, SRP72, C1orf159, MRPL17, AGPAT3, CPED1, NCKAP5L, TMEM277P, RBIS, ATL2,
REV1, ENSG00000215790, ENSG00000257341, AEN, CLCF1, NEK9, LOC100421468, ZNF84-DT, CENPN, CIB2, ENSG00000213120, OIP5, NPDC1, SNORD12C, AC090844.2, SRGAP2, RNU7-60P, MIR7974, AC021678.2, AC008667.3, OGG1, PRKAR2A-AS1, RCN1, CCDC43, RASSF1-AS1,
ATXN7L1, ENSG00000258633, RNVU1-3, ARPC3, NBPF12, AC133550.3, RNF10, CARD8-AS1, CGRRF1, CD4, EGR4, RABGAP1, FCRL2, RAD9B, SRRT, MADD, FBXO7, PCAT7, GSDME, TMEM147, ESCO1, NDUFB2, TBC1D25, ATF7-NPFF, REG4,
ENSG00000235079, EGR2, FAM111A, MYRF, FBXL9P, KIFC2, ACAD8, NDRG3, UQCC4, ENSG00000235785, AC114803.1, MED12L, KLF2-DT, ENSG00000279086, COL8A2, MAP2K5, CAD, UNKL-AS1, EIF2B3, ELOA-AS1, AC016526.4, CORO6, DLG2, CYB561D2, ENSG00000246898,
RN7SL525P, ATP6V0E1, DIP2B, ENSG00000235072, RHOB, RNF141, SUDS3, ENSG00000250244, GGACT, IFITM1, SUB1, LZTR1, ENSG00000230832, CREB3L3, MIR142HG, CUTC, AMPD3, ENSG00000279040, VPS13D, PHYKPL, CTSZ, CCT8, AC068196.1, DGAT2-DT, LAMTOR5,
SNX2, DNAJC13, LLPH-DT, BOD1, ENSG00000229052, EOLA2, TIMM23, AC008280.3, SHARPIN, OAF, ODF2, PLCD3, ENSG00000251187, IGSF9B, CCL5, ATMIN, ST20-MTHFS, MARCHF4, ZNF652-AS1, SZRD1, PGBD2, MRPL58, RSBN1L, SCAF4, SAXO5,
ENSG00000260249, RPGRIP1, KCTD21, ENSG00000214264, LINC01762, DCK, RSAD2, ATF3, DCUN1D5, TRD-AS1, TLN2, RBM25, ENSG00000273596, LLPH, ENSG00000256077, UPP1, ENSG00000240163, DCAF7, NCOR2, GLCE, LOC124904686, SNORD60, ENSG00000245750, AP001160.2, AC022007.1,
NADK2, ENSG00000233730, SMIM15, RCAN3, PKNOX1, AC127459.1, BPHL, TC2N, Z93930.2, ENSG00000269476, TP53I11, PPM1B, NANP, AKAP10, IPO13, CDYL2, KHNYN, RAC3, PPP1R8, ZNF174, LOC105375878, ENSG00000237021, TMEM18, AL358472.3, BTBD9,
AC254629.1, MANBAL, PAFAH2, KCNK10, ENSG00000267121, ENSG00000182057, TRIM52, WASF1, ADSS2, SOCS3-DT, AL732292.2, CXCR4, NIPSNAP1, VAMP8, SPACA9, LPAR5, ENSG00000239569, SYNCRIP, CHCHD1, NECAP1, PSRC1, RBM23, RNF145, AKAP9, BFSP2,
ELAPOR1, SNORD114-11, ENSG00000279748, FBXO24, GPR157, ENSG00000270604, INTS9, HSPA4L, KLRK1-AS1, ATP5PD, SRD5A3-AS1, AL132801.1, BCKDK, ZNF331, ENSG00000261220, MIR3188, CHPF, AC022098.2, AHCYL1, TMEM87A, PDE4A, SESN2, DGKQ, NAT16, TTC14,
SCAT1, KLHL11, TBX21, NBN, DYNLRB1, OSGIN2, PFDN6, PSMD14-DT, MCU, VCX, CBLB, CFHR4, CD99P1, TRBJ1-2, L3MBTL3, CCDC71, MGAT4A, ZBTB42, MS4A6A, AL359878.1, PCNP, AL662844.3, DMTF1, ENSG00000235501, ERCC1,
NATD1, FAM3C, MIR1322, MPP7, RUNDC3A, ENSG00000283580, YWHAQ, ENSG00000279584, CELSR2, SMAGP, PHF11, DPF1, CCDC86, MIR3681HG, ZNF875, ENSG00000245958, DYNC2I2, MUC1, NECTIN3, MCL1, BRAF, SAMD4B, SUOX, STX3, DACT3,
SHOC2, CYP26A1, NAA20, BCL11A, CAPS2, IFT122, H2AC12, UXT-AS1, EHD2, ENSG00000261884, ATP6V0CP3, TAP2, FAM86B3P, FAM227A, KLLN, CAGE1, AZIN1, SPATA20, SLC22A17, DCTN2, PYCR1, LOC101928565, TESPA1, TADA3, C16orf95-DT,
SF3B5, SMPD3, MCOLN2, AP002815.1, ENSG00000166272, DOCK10, RABAC1, TMC6, PYROXD1, AP001267.4, ENSG00000237525, FOCAD-AS1, ENSG00000188002, C7orf25, ST3GAL5, TSC22D2, TSPAN5, DNPEP, GSKIP, ENSG00000271099, PHC3, RFTN1, LIMK2, FAM149B1, SESN3,
GIPC1, RIBC1, GPATCH2, GPBP1, ENSG00000279069, TRGV1, PERP, BIVM, AL365436.2, AC010487.3, MBL1P, AP3D1, ILKAP, MIER2, LINC01511, CFAP184, FZD4-DT, ENSG00000269145, PIGH, FAM184A, ABHD2, EPN2, ENSG00000225205, PSMG3-AS1, HARBI1,
NDUFA10, HERC6, GIPC2, SIAH2, RFWD3, DPP7, MYLIP, MIR3178, OTUD5, ADAM17, NANS, HDAC4, ENSG00000271857, SPSB1, TTC28, LITAF, TRIOBP, CLUH, MDC1, NSMCE1, TRAF1, AGAP3, ELP5, EIF2AK3-DT, RGPD8,
ACBD5, KNOP1, STX4, ENSG00000235861, AC006299.1, LOC105369908, SLFN12L, SREK1IP1, ENSG00000235237, LINC01053, SLC25A36, LINC00467, PAIP2B, ENSG00000274430, LCN10, DGCR8, SERINC1, SPPL2B, SLC35C1, AL355581.1, UCP2, PRMT9, DTWD2, KPTN, ENSG00000231471,
AL451085.1, ABHD5, AC025262.1, RB1-DT, C1orf220, GZMOP, THUMPD3-AS1, YWHAE, GABARAPL1, SKIDA1, ENSG00000214826, ENSG00000272446, ANKRD42, SDK1, UBE2E1, SEPTIN9, DAXX, DBI, SKAP2, GOLT1B, PRRC1, PIP4P2, ENSG00000260475, SLC25A17, MIR150,
SPOP, HPS3, PDCD7, LINC02709, ABCD3, PLEKHO2, CFAP95, NLGN1, PSKH1, NDFIP2, ENSG00000254363, MGAT5B, ELP2, GFM2, ZNF283, ENSG00000282897, E2F4, CTNNA1, BSN-DT, EPHX2, MIR3913-1, DBF4, AP000936.1, ARL16, LATS2,
AXDND1, TMEM184A, AP1G2, CFAP96, DYNC2LI1, ENSG00000266824, MAN1B1, CDK9, AC091271.1, TERF2, PPME1, TRAJ11, THAP8, HOXC5, PGGHG, NUS1, RPS6P17, PTCH1, MRRF, IKZF5, ANKRD31, HSPA9, CDYL, ENSG00000270587, ANKRD53,
PHAX, ZFAND6, CEP290, ITPRIP, SCG3, TMED9, SLC38A10, FAM185A, RETSAT, PUS7, PYCR3, AC117386.2, INTS4, PTPRM, FSD1L, MAP1LC3B, TOP6BL, SNHG20, STXBP5, ACTR6, CHIC2, POLR2I, EIF4EBP2, RNVU1-31, FEM1B,
BLZF1, DIP2A, FERRY3, CENATAC, TMED2, PSMC4, TASP1, LINC00861, MCM3, SNX30, RNU6-735P, GPR84, KLF13, MMUT, DRD1, TUBGCP5, UQCR11, MTREX, SMG5, ADHFE1, KDSR, ABCA7, EML2-AS1, MAP3K6, SENP2,
NIF3L1, ZNF155, CDYL-AS1, WNK1, ZNF768, CCZ1B, BMAL1, SNHG25, CDH13-AS2, KLHDC4, METTL13, AC087501.1, CNOT2, AL023803.3, GLUD1P2, MTERF2, LINC00426, GMPR, PSMA4, SLC44A3, MYL12A, ATXN2L, SRPRB, PRR4, KLF6,
B4GALT7, GNPDA2, SNORA74C-1, UBE2B, RALBP1, AC245014.1, ENSG00000279747, CFP, MCPH1, FILIP1L, LRG1, NF2, VPS36, TAX1BP1-AS1, ENSG00000250938, ENSG00000274075, CHCHD7, EWSR1, ENSG00000206549, ENSG00000243494, ENSG00000260519, FBXO3, FHIT, AC005632.3, TWF1,
MIR3945, ALPK2, TH2LCRR, DDHD2, CAMK2G, UBE2C, BCHE, MYLK, CEP55, DOCK2, CREG1, ENSG00000267764, TMEM101, REV3L, AC096920.1, FOXRED1, ENSG00000272556, RPL5P24, ZNF395, INSL6, DDX1, ENSG00000224093, B3GNT8, SAP18, KCND1,
AC138466.1, HSBP1, CDC37L1-DT, ENSG00000273299, ARHGDIA, RNF121, CKAP4, PALB2, DNAJC14, ZNF699, ENSG00000218596, TBCK, KATNB1, PAQR4, ZNF638, ENSG00000227910, CLK3, TP53BP2, DSE, ATP7B, A1BG-AS1, RPL31, FHOD1, ABHD3, MIR4636,
ENSG00000235924, ENSG00000279708, FBRS, ENSG00000253395, GZF1, GRIK4, HYPK, NBPF25P, CFAP74, PAPSS1, RAP1B, GPR89P, HACD4, IMMP2L, RNU6-1262P, ACYP2, ZNF408, BTF3L4, KLHL17, IPO11, ATP6V1A, HUS1, INPP5K, ALS2CL, PRKRIP1,
CDKL1, EIF4A2, TNNI2, PABPC4, SLC12A5-AS1, AVPR2, MIR3143, TPTE2-AS1, LIMCH1, WFDC21P, LAMA5, ZNF219, ATP10D, SF3B1, NKD2, AC079834.2, KRT7, HDAC8, AC004771.4, PCCA, ZFP91, ENSG00000277782, FKBP8, GZMA, MTCH1,
CSE1L-DT, ARIH1, KLF11, LOC105373496, GTF3C3, ZNF350, MRPS17, LRCH4, SAMM50, MNAT1, CLSTN3, EGLN2, LRRC8B, OXNAD1, AKR1B15, ENSG00000234174, ANKRD36B, CC2D1B, GRASLND, DNAJC7, SCG2, ENSG00000156273, AKIRIN1, LRPAP1, PPP2R1A,
PAXIP1-DT, ZNF365, BCLAF1, LAPTM4A, PRO1804, JOSD1, YTHDF2, TRAV30, LOC105375614, UCK2, EIF2AK3, AF129408.1, TIMM44, ENSG00000271784, YPEL2, EMP3, ENSG00000250770, ENSG00000253603, ATR, GXYLT1, AC243960.3, AC026803.2, EXO5, ENSG00000279164, COPB1,
MKI67, VPS26C, PROS1, ENSG00000258560, P2RX5, ALDH3A2, REPIN1, BOLL, XPNPEP3, GFI1B, ACAT1, ZC3H11A, FUBP3, C19orf47, CRELD2, LINC00385, ENSG00000224505, MATCAP1, TRAJ17, RWDD4, P4HA1, TRIM4, CREB3, C2orf68, ENSG00000183674,
DOCK11, MEF2D, ELK1, TLE3, MIR3689D1, HIRA, CHRM3, ENSG00000235361, ATF1, AC002310.4, KHSRP, CYREN, ABRAXAS2, SLC16A1, RNF214, DNAJC4, ENKD1, MAPK11, SPG11, SLC25A43, XRRA1, ENSG00000259084, AVPI1, STX7, ALG8,
CDS2, AL117378.2, AL358933.1, AC112693.3, SNRPD1, AKNAD1, EPS8L2, AC005381.1, ZNF652, NBPF11, ENSG00000230124, KLRD1, E2F2, NOP58, LOC124906209, CLN3, ENSG00000261804, ENSG00000176659, PRUNE1, PXN-AS1, EPHB6, ISG20, WEE1, RDH13, ENSG00000254762,
NTHL1, GRM8, SCNN1G, LINC02321, NDST2, C11orf71, ABCD4, SMG7, KIF5B, TMA7B, SCRG1, TXNL4B, ZNF470, DLX6, TP53I13, UNC79, MED28, AP001180.2, ENSG00000279369, HNRNPA0, FUBP1, SLC30A5, SNRPB, LOC729732, HADH,
RNA5SP21, KCTD18, SEPTIN1, AL136309.4, CARMIL1, ENSG00000279803, SYNPO2, UBASH3B, SSH2, MIR4672, TNIK, NPTXR, RRP9, RN7SL168P, PRKACA, ENSG00000272822, SELENOK, CDC14B, S100A10, SELL, F8, SP140L, BCL11B, CCL28, PLEKHA8P1,
ZNF589, ENSG00000251317, CASTOR1, RPL19, COMMD2, ENSG00000269188, AC136475.5, AANAT, PPP1R12A, IFNG-AS1, ASNSD1, CFLAR-AS1, MIR3199-2, GLTC1, TMEM141, ENSG00000260479, DIMT1P1, UBE2N, ENSG00000258666, ENO1, ENSG00000196605, ENSG00000254010, EML5, C12orf60, ERN1,
UBXN7, ENSG00000233797, MATK, AC091180.3, SUSD3, TSPAN10, INTS5, ABR, AC113615.1, SSBP4, PDF, ERCC6, ENSG00000248161, BEX3, AC073046.1, ENSG00000270332, AKR1D1, ENSG00000241228, ENGASE, VASH1, RFC5, TNFRSF10B, RIDA, PRRC2A, FBXO42,
DOHH, MRFAP1L2, MAN1A1, FTL, MIR4638, MLH1, BRWD3, TLNRD1, E2F3, TMCO6, MARK2, GTF3C1, ZDHHC5, SVIL, KMT2D, SUZ12, C10orf55, XXYLT1, RAD54B, SLC38A4-AS1, SMARCA4, KRTAP5-5, OR1X1P, TSR3, RMC1,
RTL9, RPS27, KIAA0753, BBS12, ECE1, ITGA2B, GLIPR1L2, ENSG00000236930, UTP3, IL1RAP, NFIA, PKN1, PKD2L2, HSPA2-AS1, CBR4, EI24, LOC124903629, RNF126, CLASP2, ZNF562, MRPS31P1, MIR760, PRPF4, TNIP3, SNAP25-AS1,
RNU5A-8P, LAIR1, SIGLECL1, C11orf98, AC108134.2, AC016831.1, ANKRD34C-AS1, ABALON, LOC101927018, ENSG00000204685, LINC02325, FBXO17, ITGA11, LSM6, RPUSD2, CPOX, RNU6-107P, RNU6-992P, SYT7, MIR4278, PARP16, ZNF800, HAAO, CALCRL, SYNE1-AS1,
DBIL5P, CCT2, PRELID1, STT3A, ARHGEF19, TMEM109-DT, RFX7, PTGES3L-AARSD1, CHAF1A, PSME3, SLC35E3, ARHGEF9, RTL8A, SGSM2, TDRD7, EIF1AD, AL020996.1, INSIG2, FRYL, RGS3, FBXO38, DDX5, ZP3, AC008572.1, MRPL27,
IFT25, ENSG00000267299, ELN-AS1, ETV1, NDRG1, ZNF695, BICRA, AL049597.2, ENSG00000235910, NINJ1, CD69, MRPS6, ENSG00000198948, AC011731.1, SPMIP4, ASAP1, AL662844.4, APPL1, PLS1, CCNT2, SH2D1A, USP6NL, ENSG00000213904, PSAP, FPGT,
SRP54, NIBAN3, ENSG00000261727, DNTTIP2, FAM199X, PRDX4, ENSG00000267282, TMBIM6, PROX1, SSUH2, PRPH, USP36, TM9SF2, ENSG00000282827, CTNNBL1, ALYREF, SATB2, RELL2, MIR4536-1, SLC25A26, PRPSAP2, ARAP2, ENSG00000200488, GALNT10, HLA-DMB,
APBB1IP, ABHD14A, ZNF528-AS1, UPRT, DNAJC30, AC005332.4, TSNAXIP1, ELAC1, CDR2L, NDUFA7, MIEF1, SLC35B3, MYL6B, AC008993.3, FARP2, WBP2NL, ZDHHC24, C1QTNF6, NRSN2, KCP, TYMP, OSTC, PCNX4-DT, TUBB3, TMPPE,
ANKRD13C, YWHAH, PRR14, MRPL22, NR3C1, AC010913.1, PICALM, ENSG00000202249, SHC1, GIMAP1-GIMAP5, RPA3, ZNF559, ENSG00000215440, MASTL, PTPA, RFXAP, BMP1, FBXL13, TMEM41A, KLHL25, ZUP1, DRG2, RFPL2, SCLT1, FBXO48,
PDIK1L, EXOC2, PPP1R7, TLK2, DUSP1, LEO1, PCSK6-AS1, ENSG00000279753, TIAM1, PHIP, DBR1, TBC1D9B, CCL4, TOLLIP, CFL1P1, CCDC77, TMEM164, ZBTB37, POFUT1, PTPRN, EIPR1, ACOXL-AS1, AC109460.4, MIR210HG, LINC02984,
OCIAD2, AATBC, BABAM2, PNRC1-DT, TRIM26, ENSG00000267179, TRIP12, PPP3CB-AS1, DDX11L10, AC010504.1, EPS8, CCDC88C, PXYLP1, AC004069.1, SKP2, PPIAP68, ARRDC3-AS1, KIAA0040, CFDP1, CCDC169-SOHLH2, EOLA1, AC100791.2, SRGAP2C, MCAT, BUD13,
CASP1P2, LCOR, DNMT1, DDX23, OR4K15, TENT4A, ITGAL, FOXJ2, CBLL1, RNU7-140P, WHSC1L2P, ABCA15P, TOP2A, MTBP, VIM-AS1, PDE6G, CDCA7L, TYW1, ARPC1B, ENSG00000228043, TJAP1, PELI2, FAM91A1, HYI, MBD6,
PSMC2, RFC1, CRKL, ENSG00000279775, ENSG00000267422, ENSG00000251079, ENSG00000249572, IER2, TMEM132A, AC013726.1, FAM107B, METTL25, MCRIP1, ACY1, ENSG00000255045, TMCO1, DNAH3, ANKFY1, PDCD1LG2, RNU6-666P, INTS1, TBX15, GCH1, ULBP1, RPL32P23,
COXFA4, AC010445.1, PDPK1, ANKRD20A5P, RPS2, CSHL1, NEK6, LOC124900285, CAVIN3, LMO4, RPS28, PLEKHG2, RCOR1, FBXO21, PDHA1, ENSG00000239528, MAF, CRIPT, SMU1, INTS8, CPVL, LOC124902860, RNU6-390P, IBTK, ZNF160,
LFNG, AC010105.1, AC092611.2, COMMD7, IRF4, MT1E, NDUFAF3, PRLR, TTC7B, TMPRSS7, POLD3, PIP4P1, UBE2F, SV2B, LOC100288637, CD79A, MRPL35, CGGBP1, MCM9, POLD2, TIGAR, ENSG00000182621, THAP4, PARVG, HEPH,
PAK1, ATP6V1D, HHEX, P2RY11, CEP57L1, DBNDD1, TM2D3, PAH, NGFR, ICAM4, DET1, ICA1L, ACSS2, ZNF691-DT, ENSG00000250562, ENSG00000261595, ENSG00000226435, ZBED2, AP003472.2, AHSA1, ANO10, TSSK6, PHLPP2, TTC39C, HEXA,
MRNIP, RIMS2, MTDH, ARID1A, SLC60A2, LOC105370921, FXYD2, ARHGAP22, CCT4, CPT2, RTEL1-TNFRSF6B, HDAC2, POLR2D, PFDN4, AP2A2, MCRIP2, SAMTOR, AC008764.7, CCDC71L, MTRR, BTG2, AC108693.2, OSBPL10-AS1, B4GALT1, PUM3,
ATP13A2, ENSG00000229862, APOBEC3F, SLC4A4, TRIM59, ZCWPW1, RANBP6, CENPU, CFL1, HSPBP1, KRTCAP2, PAX8, CA2, AC008738.1, HCLS1, UAP1L1, PXK, GINS3, SLC12A7, ENSG00000280129, ENSG00000237879, LINC02987, SMARCC2, TPRN, SLC9B1,
CCDC157, DOLPP1, AL359792.1, SPDYA, LINC01143, LOC124905170, ENSG00000249141, ASH2L, OSR2, YWHAZ, ENSG00000215154, ENSG00000279407, JMY, AC007991.2, KLHL26, GMPS, ZSWIM1, CTSC, NEK2, HARS2, ENSG00000280537, LRRC59, PRDM2, HEIH, ENSG00000273904,
TMOD3, ATP2B1, ENSG00000256073, CNDP2, ENSG00000279034, CEP135, ENSG00000258999, ENSG00000238287, MAPKAPK5, PLAT, CDK1, HPS5, ARMCX3, EXTL2, XPO4, FHAD1-AS1, NRXN1, CRIP1, COMMD4, CAPN14, AL121985.1, ANXA5, AL512604.3, MAZ, SLC7A6OS,
NIT1, LAMP2, AL022157.1, ENSG00000240216, MTMR2, ZNF813, DPH6-DT, SMG1P1, ENSG00000253543, LIMS1, AC135050.4, CSTPP1, ZDHHC16, UBOX5, KIF1B, SQOR, AL591845.1, ZNF211, RAB11A, MIR762HG, ENSG00000255254, AP003419.2, TRAK1, TBC1D1, TMEM126A,
NEK4, ENSG00000245261, NOTCH1, VPS28, INTS3, LOC105369167, SNIP1, TRMT1, EPHB3, ENSG00000274114, OBSCN-AS1, ISLR2, DUSP12, CRCP, SENP5, EXOSC10, ADRA2B, LIME1, SSNA1, ENSG00000256826, DCTN5, PRKCZ, CD5, SRSF2, TAX1BP1,
RABEPK, RNF135, DSTYK, EIF2AK2, FBXO4, ENSG00000120709, ARHGAP27P1-BPTFP1-KPNA2P3, PHB1, TMEM253, ENSG00000234699, HECW2-AS1, TPST2, CFAP210, CFAP43, ENSG00000269243, INTS7, IPO4, ARF6, ABHD15, LINC02361, EBF1, L2HGDH, ENSG00000144455, MST1, ENSG00000269590,
LAGE3, PUM1, KLHL27, XPC, ENSG00000232879, ZNRF1, CTNNAL1, DEK, ANKRD34A, KIF9, SLC39A8, CBX3, NAPA, AC069185.1, ENSG00000234509, HDAC3, RPS20P28, AC091979.2, ENSG00000179082, ITGA7, KCNAB2, NAMPT, ENSG00000275559, KMT2B, SEC61A1,
GPAT3, CHD1L, BLOC1S1, AC009542.1, ZBED5, ATP11B, ZYG11A, FGD6, PLAC1, THRAP3, ENSG00000215158, ENSG00000213888, ASXL2, PRH1, CLASP1, ENSG00000203395, RPSA, WDR45, C9orf163, AC123768.2, AC084018.2, DPH7, ZNF335, MLXIP, HCCS,
DEF6, TMED10, IZUMO1, IL10RB, SUPV3L1, CCL8, SLFN5, RNA5SP19, HAPSTR1, ENSG00000257135, ADAMTS7P1, LINC01018, ERBB2, LRRC14, AC111194.1, IRF2BPL, ZNF564, DUS2, SCARNA2, NLRP1, NBEA, PDLIM1, AL732314.6, VPS53, PRSS48,
GSAP, ENSG00000235522, WDR45B, AL161937.1, NOC4L, AC068643.1, ATP5MF-PTCD1, VTA1, RABGEF1, JRK, ANKRD55-AS1, TYW2, STK26, LINC03052, RIT1, ENSG00000261485, NRAL, PLEKHA1, TMEM161B-DT, SNORD58B, GLB1L, ENSG00000256672, TOX-DT, NDUFAB1, SYNJ2,
SLC60A2-DT, ZNF703, EP400P1, ZDHHC8, CITED1, GTPBP2, PDXP-DT, ZNF587B, PSTPIP2, ACTB, STRADA, PURB, FMC1-LUC7L2, TAOK3, VWA5A, LINC01907, BAALC, ANO8, RASSF3, ENSG00000272662, C17orf75, MRPL49, TMC8, RBX1, FRMD6,
SLX9, EID1, FCMR, RO60, SYNGR2, NCKAP1L, RPL37A, C8orf33, E2F7, GLUL, EIF2AK4, ZNF274, TRIM22, RTN3, ZNFX1, CIITA, ENSG00000263020, PTPRU, EARS2, GNAO1, TP53INP1, SPOCK2, IFT56, TBR1, IL12B
